# regulation of protein metabolic process

Organism: Homo sapiens
Source: Harmonizome dataset GO Biological Process Annotations 2015
Set type: biological process

Any process that modulates the frequency, rate or extent of the chemical reactions and pathways involving a protein. (Gene Ontology, GO_0051246)

Genes (2095):
A2M, AARS1, AATF, ABCA7, ABI1, ABL1, ACADVL, ACE, ACER2, ACO1, ACSL1, ACVR1, ACVR1B, ACVR1C, ACVR2A, ACVR2B, ACVRL1, ADAM17, ADAM8, ADAM9, ADAR, ADARB1, ADCY1, ADCY2, ADCY3,
ADCY4, ADCY5, ADCY6, ADCY7, ADCY8, ADCY9, ADCYAP1, ADD1, ADIPOQ, ADORA1, ADORA2B, ADRA2A, ADRA2B, ADRA2C, ADRB2, ADRM1, AFAP1L2, AGAP2, AGO1, AGO2, AGO3, AGO4, AGT, AGTR1, AHRR,
AHSG, AIDA, AIF1, AIFM1, AIM2, AIMP2, AIRE, AJUBA, AKAP13, AKAP9, AKIRIN2, AKT1, AKT1S1, AKT2, AKTIP, ALK, ALOX12, ALS2, AMBP, ANAPC1, ANAPC10, ANAPC11, ANAPC2, ANAPC4, ANAPC5,
ANAPC7, ANG, ANGPT1, ANGPT4, ANGPTL8, ANKLE2, ANKRD54, ANOS1, ANP32B, ANXA2, APAF1, APBB1, APC, APCS, APLP1, APLP2, APOA1, APOA2, APOD, APOE, APOM, APP, AQP1, ARAF, ARFGAP1,
ARFGEF1, ARHGEF2, ARID5A, ARL2BP, ARL6IP5, ARNT, ARR3, ARRB1, ARRB2, ARRDC3, ARRDC4, ASB1, ASB9, ASNS, ASPH, ASTL, ASXL2, ATF3, ATF4, ATF6, ATG10, ATG14, ATG4B, ATG5, ATG7,
ATM, ATP2B4, ATP5IF1, ATP6V0D1, ATRAID, ATXN2, AURKA, AURKAIP1, AVP, AVPI1, AVPR2, AXIN1, AXIN2, AZIN1, AZIN2, AZU1, BACE2, BAD, BAG4, BAG5, BAG6, BAK1, BANK1, BANP, BARD1,
BARHL2, BAX, BBS7, BCAP31, BCAR3, BCCIP, BCL10, BCL2, BCL2L10, BCL2L11, BCL2L12, BCL2L13, BCL3, BCL6, BCOR, BDKRB1, BDKRB2, BDNF, BEX3, BID, BIRC2, BIRC3, BIRC5, BIRC6, BIRC7,
BIRC8, BLM, BMAL1, BMP10, BMP15, BMP2, BMP3, BMP4, BMP5, BMP6, BMP7, BMP8A, BMP8B, BMPER, BMPR1A, BMPR2, BOK, BOLL, BRAF, BRCA1, BRD4, BRD7, BRMS1, BST2, BTG2,
BTRC, BUB1, BUB1B, BUB3, C1QBP, C1QTNF2, C2, C2CD3, C3, C4BPA, C4BPB, C5, C5AR1, C6, C7, C8A, C8B, C8G, C9, CAB39, CACTIN, CACUL1, CALCA, CALR, CAMK1,
CAMK2D, CAMK2N1, CAMK2N2, CAMKK2, CAMP, CAPN3, CAPRIN1, CAPRIN2, CARD10, CARD11, CARD14, CARD16, CARD17P, CARD18, CARD8, CARD9, CARTPT, CASC3, CASP1, CASP10, CASP14, CASP2, CASP3, CASP7, CASP8,
CASP8AP2, CASP9, CAST, CAV1, CAV3, CBLB, CBLC, CCAR2, CCBE1, CCDC22, CCDC88A, CCDC88C, CCK, CCL19, CCL2, CCL20, CCL21, CCL5, CCN1, CCN2, CCNA1, CCNA2, CCNB1, CCNB2, CCNB3,
CCNC, CCND1, CCND2, CCND3, CCNE1, CCNE2, CCNG1, CCNH, CCNK, CCNL1, CCNL2, CCNQ, CCNT1, CCNT2, CCNY, CCNYL1, CCR2, CCR7, CD109, CD24, CD27, CD276, CD28, CD300A, CD36,
CD3E, CD4, CD40, CD44, CD46, CD55, CD59, CD74, CD80, CD81, CD86, CDC14B, CDC16, CDC20, CDC23, CDC25A, CDC25B, CDC25C, CDC26, CDC27, CDC37, CDC42, CDC6, CDCA2, CDH1,
CDK1, CDK12, CDK2, CDK2AP1, CDK4, CDK5, CDK5R1, CDK5R2, CDK5RAP1, CDK5RAP3, CDK7, CDK9, CDKN1A, CDKN1B, CDKN1C, CDKN2A, CDKN2B, CDKN2C, CDKN2D, CDKN3, CDON, CEBPA, CEBPB, CEBPG, CELF1,
CELF4, CEMIP, CENPE, CENPF, CEP43, CFB, CFH, CFI, CFLAR, CFP, CHAC1, CHEK1, CHEK2, CHI3L1, CHORDC1, CHP1, CHRNA3, CIB1, CIDEB, CIRBP, CISH, CKS1B, CKS2, CLCF1, CLEC3B,
CLIP3, CLN3, CLN6, CLN8, CLPX, CLSPN, CLU, CNEP1R1, CNKSR3, CNOT1, CNOT10, CNOT11, CNOT2, CNOT3, CNOT6, CNOT6L, CNOT7, CNOT8, CNOT9, CNPPD1, CNPY2, CNTF, CNTN2, COA3, COA8,
COL28A1, COL4A3, COL6A3, COL7A1, COMMD1, COP1, COPS8, CPAMD8, CPB2, CPEB1, CPEB2, CPEB3, CR1, CRADD, CRB2, CREBL2, CRH, CRIM1, CRIPAK, CRIPTO, CRK, CRKL, CRLF1, CRTAP, CRY1,
CRYAB, CSF1, CSF1R, CSF2, CSF3, CSK, CSNK1D, CSNK2A1, CSNK2A2, CSNK2A3, CSNK2B, CSPG4, CST1, CST11, CST2, CST3, CST4, CST5, CST6, CST7, CST8, CST9, CST9L, CSTA, CSTB,
CSTL1, CTBP1, CTCF, CTCFL, CTDSP1, CTDSP2, CTDSPL, CTF1, CTIF, CTNNB1, CTR9, CTSC, CTSH, CUL1, CUL3, CUL4A, CUL4B, CUL7, CXCL10, CXCL8, CXCR4, CXXC1, CYCS, CYFIP2, DAB1,
DAB2, DAB2IP, DACT1, DAP, DAPK1, DAPK3, DAXX, DAZ1, DAZL, DBF4B, DBNDD2, DBNL, DCTN1, DDIT3, DDIT4, DDR2, DDRGK1, DDX1, DDX11, DDX25, DDX3X, DEDD, DELE1, DEPTOR, DHCR24,
DIABLO, DIO2, DIRAS1, DIRAS2, DIRAS3, DISC1, DKK1, DLC1, DLG1, DLGAP5, DMD, DMRTC2, DMTN, DNAAF4, DNAJA1, DNAJB11, DNAJB6, DNAJB9, DNAJC1, DNAJC10, DNAJC3, DNMT1, DNMT3B, DOCK7, DOK7,
DPEP1, DPPA2, DRD2, DRD4, DTD1, DTD2, DTHD1, DUS2, DUSP1, DUSP10, DUSP14, DUSP16, DUSP18, DUSP19, DUSP2, DUSP21, DUSP22, DUSP26, DUSP3, DUSP4, DUSP5, DUSP6, DUSP7, DUSP8, DUSP9,
DVL1, DVL2, DVL3, DYNAP, DYRK1A, EBI3, ECM1, ECT2, EDEM1, EDN1, EDN3, EDNRA, EDNRB, EED, EEF2, EEFSEC, EFNA1, EFNA5, EGF, EGFR, EGLN2, EGLN3, EGR1, EHD4, EID1,
EIF1, EIF1B, EIF2A, EIF2AK1, EIF2AK2, EIF2AK3, EIF2AK4, EIF2B1, EIF2B2, EIF2B3, EIF2B4, EIF2B5, EIF2S1, EIF3A, EIF3B, EIF3C, EIF3CL, EIF3D, EIF3E, EIF3F, EIF3G, EIF3H, EIF3I, EIF3J, EIF3K,
EIF3L, EIF3M, EIF4A2, EIF4A3, EIF4B, EIF4E, EIF4E1B, EIF4E2, EIF4E3, EIF4EBP1, EIF4EBP2, EIF4EBP3, EIF4G1, EIF4G2, EIF4G3, EIF4H, EIF5, EIF5A, EIF5A2, EIF5AL1, EIF5B, ELANE, ELAVL1, ELP1, ELP3,
ELP4, EMP2, ENC1, ENG, ENPP1, EP300, EPGN, EPHA1, EPHA4, EPHA7, EPO, EPRS1, ERBB2, ERBB3, ERBB4, ERCC6, EREG, ERN1, ERP29, ERRFI1, ESPL1, ETF1, EXTL3, EZH2, F12,
F2, F2R, F3, FABP1, FABP4, FADD, FAF1, FAM162A, FANCI, FAS, FASLG, FBH1, FBLN1, FBXL5, FBXO2, FBXO22, FBXO43, FBXO5, FBXO7, FBXW11, FBXW7, FCER1A, FECH, FEM1A, FEM1B,
FER, FETUB, FGF1, FGF10, FGF13, FGF16, FGF18, FGF19, FGF2, FGF21, FGF4, FGF7, FGFR1, FGFR3, FGFR4, FGR, FHIT, FIS1, FIZ1, FKBP14, FKBP1A, FKTN, FLCN, FLNA, FLOT2,
FLT1, FLT3, FLT3LG, FLT4, FMN2, FMR1, FN1, FNDC1, FNIP1, FNIP2, FNTA, FOXJ1, FOXL2, FOXO1, FOXO3, FOXP3, FPR1, FRS2, FURIN, FXR1, FXR2, FYN, FZD1, FZD10, FZD4,
FZD5, FZD8, FZR1, G6PD, GAB1, GABARAPL2, GADD45A, GADD45B, GADD45G, GAPDH, GAS1, GAS6, GATA1, GATA2, GATA3, GATC, GBA1, GCG, GCLC, GCN1, GDF1, GDF10, GDF11, GDF15, GDF2,
GDF3, GDF5, GDF6, GDF7, GDF9, GFI1B, GFPT1, GFRA2, GGA1, GGA3, GH1, GHR, GHRHR, GHRL, GHSR, GIGYF2, GIPC1, GJA1, GLG1, GLMN, GMFB, GMFG, GNA12, GNAI2, GNAQ,
GNG3, GOSR2, GPC3, GPD1L, GPER1, GPI, GPLD1, GPRC5B, GPS1, GPS2, GPX1, GRB7, GREM1, GRIN2A, GRIN2C, GRM1, GRM4, GRM5, GSAP, GSK3A, GSK3B, GSN, GSTP1, GTF2H1, GTPBP4,
GUF1, H1-5, HACD3, HAP1, HAX1, HBEGF, HDAC2, HDAC3, HDAC4, HDAC5, HDAC6, HDGF, HERC5, HERPUD1, HES1, HES5, HEXIM1, HEXIM2, HFE, HGF, HGS, HHATL, HHEX, HIP1, HIPK2,
HIPK3, HMG20B, HMGB1, HMGCR, HMOX1, HMSD, HNRNPD, HNRNPK, HPN, HPX, HRAS, HRC, HRG, HSP90AB1, HSP90B1, HSPA2, HSPA5, HSPB1, HSPBP1, HSPD1, HSPE1, HTR2A, HTR2B, HTRA2, HUS1,
HYAL2, HYOU1, IARS1, IARS2, IBTK, ICAM1, IDE, IER3, IFI16, IFI27, IFI6, IFNA10, IFNA14, IFNA16, IFNA17, IFNA2, IFNA21, IFNA4, IFNA5, IFNA6, IFNA7, IFNA8, IFNB1, IFNE, IFNG,
IFNK, IFNL1, IFNW1, IFT52, IFT54, IFT57, IFT88, IGBP1, IGF1, IGF1R, IGF2, IGF2BP1, IGF2BP2, IGF2BP3, IGFBP1, IGFBP3, IGFBP5, IKBKG, IL10, IL11, IL12A, IL12B, IL13, IL15, IL17F,
IL18, IL1A, IL1B, IL1RN, IL2, IL20, IL21, IL22RA2, IL23A, IL23R, IL24, IL27, IL3, IL31RA, IL33, IL34, IL4, IL5, IL6, IL6R, IL6ST, IL9, ILF3, ILK, IMP3,
IMPACT, INCA1, INHA, INHBA, INHBB, INHBC, INHBE, INPP5B, INPP5J, INPP5K, INS, INSM1, INSR, INTS1, IQGAP1, IQGAP3, IRAK1, IRAK2, IRAK3, IREB2, IRF1, IRF3, IRF4, ISG15, ISL1,
IST1, ITCH, ITGA1, ITGA2, ITGA5, ITGAV, ITGB1, ITGB1BP1, ITGB2, ITGB3, ITIH1, ITIH2, ITIH3, ITIH4, ITIH5, ITIH6, ITLN1, ITM2B, IWS1, JAK2, JAK3, JARID2, JDP2, JTB, JUN,
KAT2B, KAT5, KCNE2, KDELR3, KDM1A, KDM3A, KDM5A, KDR, KEAP1, KHDRBS1, KIDINS220, KIF14, KIRREL1, KIRREL2, KISS1R, KIT, KITLG, KLF15, KLF2, KLF4, KLHDC3, KLHL22, KLHL25, KLKB1, KMT2A,
KMT2B, KNDC1, KNG1, KRAS, KRT17, LACRT, LAG3, LAMTOR2, LAMTOR5, LARP1, LARP4B, LARP6, LARS1, LARS2, LAT, LATS1, LATS2, LAX1, LBP, LCK, LCN1, LCP2, LDB1, LDLRAD3, LDLRAD4,
LEF1, LEFTY1, LEFTY2, LEP, LIF, LILRB1, LIMK1, LIN28A, LIPG, LMNA, LPAR1, LPAR2, LPAR3, LPCAT1, LPIN1, LRP4, LRP5, LRP6, LRP8, LRPPRC, LRRK1, LRRK2, LRRN3, LRRTM3, LSM14A,
LSM14B, LTB, LTBP4, LTF, LXN, LYN, MACROH2A1, MAD1L1, MAD2L1, MAD2L2, MADD, MAGEC2, MAGED1, MAGI3, MAGOH, MALSU1, MALT1, MAP2K1, MAP2K2, MAP2K3, MAP2K4, MAP2K5, MAP2K6, MAP2K7, MAP3K1,
MAP3K10, MAP3K11, MAP3K12, MAP3K13, MAP3K14, MAP3K15, MAP3K19, MAP3K2, MAP3K20, MAP3K21, MAP3K3, MAP3K4, MAP3K5, MAP3K6, MAP3K7, MAP3K8, MAP3K9, MAP4K1, MAP4K2, MAP4K5, MAPK1, MAPK10, MAPK11, MAPK12, MAPK14,
MAPK15, MAPK3, MAPK7, MAPK8, MAPK8IP1, MAPK8IP3, MAPK9, MAPKAPK2, MAPKAPK3, MAPKAPK5, MAPRE3, MARK2, MAS1, MAST2, MAVS, MBIP, MBTPS1, MBTPS2, MDFI, MDFIC, MDM2, MDM4, MECP2, MEF2C, MEFV,
MELTF, MEN1, MET, METAP1, MGMT, MICAL1, MIF, MIF4GD, MKNK1, MKNK2, MLLT1, MLST8, MLXIPL, MMD, MMD2, MMP14, MMP9, MNAT1, MOB2, MOS, MPV17L2, MRE11, MRTFA, MST1R, MSTN,
MT3, MTA1, MTCH1, MTF2, MTG1, MTG2, MTHFR, MTIF2, MTOR, MTPN, MTRF1, MUC1, MUC20, MUL1, MUSK, MVP, MYADM, MYB, MYC, MYCBP2, MYDGF, MYLIP, MYOCD, N4BP1, NAIP,
NANOS1, NANOS2, NANOS3, NAP1L2, NBN, NCBP1, NCBP2, NCK1, NCK2, NCKAP1L, NCOR1, NDFIP1, NDFIP2, NDUFA13, NDUFS4, NECAB3, NEDD4, NEDD4L, NEK1, NEK10, NEK5, NEK6, NELL1, NEURL1, NF1,
NF2, NFE2, NFKB1, NFKBIA, NGDN, NGF, NGFR, NHERF1, NHLRC1, NIBAN1, NIPBL, NKD1, NKD2, NKX3-1, NLE1, NLRC3, NLRC4, NLRP1, NLRP12, NLRP2, NLRP3, NOC2L, NOD1, NOD2, NODAL,
NOG, NOL3, NOS1, NOS1AP, NOS2, NOX4, NPFFR2, NPM1, NPTN, NR1H2, NR1H3, NR2F2, NRAS, NRDC, NRG1, NRG3, NRK, NRP1, NSF, NSMCE2, NSMCE3, NSMF, NSUN4, NTF3, NTRK1,
NTRK2, NTRK3, NUB1, NUP62, NUPR1, NXN, OAZ1, OAZ2, OAZ3, ODC1, OGA, OGFOD1, OGT, OLFM1, OPHN1, OPRD1, OPRPN, OSBPL7, OSM, OTUB1, P2RX1, P2RX7, P2RY1, P3H1, PA2G4,
PABPC1, PACSIN3, PADI6, PAF1, PAIP1, PAIP2, PAIP2B, PAK1, PAK2, PAK3, PAPLN, PAQR3, PARD3, PARK7, PARL, PARP10, PARP16, PASK, PATL2, PAWR, PAX2, PAX5, PAX6, PAX7, PAXBP1,
PAXIP1, PBK, PBLD, PCID2, PCOLCE, PCOLCE2, PCSK1N, PCSK9, PDCD10, PDCD2, PDCD4, PDCD5, PDCD6, PDCL, PDCL3, PDE4D, PDE5A, PDE6G, PDE6H, PDGFA, PDGFB, PDGFC, PDGFD, PDGFRB, PDIA5,
PDIA6, PDPK1, PEBP1, PELI1, PELI2, PELI3, PER1, PER2, PERP, PFN2, PHF1, PHF19, PHIP, PI15, PI16, PI3, PIAS1, PIAS3, PIAS4, PICALM, PID1, PIDD1, PIK3CA, PIK3CB, PIK3CG,
PIK3R5, PIK3R6, PILRB, PIN1, PINK1, PIWIL1, PIWIL2, PIWIL3, PIWIL4, PKD1, PKD2, PKIA, PKIB, PKIG, PKMYT1, PKN1, PLA2G10, PLA2G1B, PLA2G6, PLAT, PLAUR, PLCB1, PLCE1, PLCG1, PLCL1,
PLCL2, PLGRKT, PLK1, PLK2, PLK3, PLPP3, PLXNB2, PMAIP1, PMEPA1, PML, POLDIP3, POLR2D, POLR2G, PON1, POR, PPARG, PPARGC1A, PPEF2, PPIB, PPIL4, PPM1E, PPM1F, PPP1R15A, PPP1R16B, PPP1R1A,
PPP1R1B, PPP1R1C, PPP1R7, PPP1R9B, PPP2CA, PPP2R1A, PPP2R3C, PPP2R5A, PPP2R5B, PRDX3, PRDX5, PREB, PRELID1, PRG3, PRG4, PRICKLE1, PRKAA1, PRKAB1, PRKAB2, PRKACA, PRKACB, PRKACG, PRKAG1, PRKAG2, PRKAR1A,
PRKAR1B, PRKAR2A, PRKAR2B, PRKCA, PRKCD, PRKCE, PRKCG, PRKCQ, PRKCZ, PRKD1, PRKD2, PRKDC, PRKN, PRKRIP1, PRLR, PRMT3, PRNP, PROK1, PROK2, PROM2, PROS1, PROX1, PRR16, PRR5, PRR5L,
PSEN1, PSEN2, PSMA1, PSMA2, PSMA3, PSMA4, PSMA5, PSMA6, PSMA7, PSMA8, PSMB1, PSMB10, PSMB11, PSMB2, PSMB3, PSMB4, PSMB5, PSMB6, PSMB7, PSMB8, PSMB9, PSMC1, PSMC2, PSMC3, PSMC4,
PSMC5, PSMC6, PSMD1, PSMD10, PSMD11, PSMD12, PSMD13, PSMD14, PSMD2, PSMD3, PSMD4, PSMD5, PSMD6, PSMD7, PSMD8, PSMD9, PSME1, PSME2, PSME3, PSME4, PSMF1, PSMG2, PSRC1, PSTK, PTCD3,
PTEN, PTK2, PTK2B, PTK6, PTPA, PTPN1, PTPN11, PTPN2, PTPN3, PTPN6, PTPRC, PTPRJ, PTTG1, PTX3, PUM1, PUM2, PUM3, PURA, PXN, PXYLP1, PYCARD, PYDC1, PYGO2, PYM1, QKI,
R3HDML, RAB1A, RAB1B, RAB23, RAB7A, RABGEF1, RAC1, RACK1, RAD23A, RAD23B, RAD50, RAF1, RAG1, RALB, RAMP1, RAP1A, RAP2A, RAP2B, RAP2C, RAPGEF1, RAPGEF2, RAPGEF3, RAPGEF4, RARA, RARRES2,
RASD2, RASGRP1, RASSF5, RB1, RB1CC1, RBM3, RBM4, RBM4B, RBM8A, RBMS3, RBPMS, RCHY1, RECK, REL, RELA, RELN, RENBP, REST, RFFL, RFX4, RGCC, RGP1, RGS14, RGS2, RGS3,
RGS4, RHBDD1, RHBDD3, RHBDF1, RIC1, RICTOR, RIDA, RIPK1, RIPK2, RIPK3, RNF111, RNF128, RNF139, RNF180, RNF20, RNF34, RNF40, ROBO1, ROPN1L, RPL13A, RPL38, RPS14, RPS27A, RPS27L, RPS3,
RPS4X, RPS5, RPS6KA1, RPS6KA2, RPS6KA3, RPS6KA4, RPS6KA5, RPS6KA6, RPS6KB1, RPS6KB2, RPS9, RPTOR, RSPO1, RTF1, RUVBL2, RWDD3, RXRA, S100A12, S100A8, S100A9, S1PR2, SAA1, SAMD4A, SAMD9L, SAMSN1,
SARNP, SART3, SASH1, SBK2, SCAP, SDC4, SEC22B, SEC24A, SEC31A, SECISBP2, SELENOT, SEMA4D, SEMA7A, SENP1, SENP2, SEPSECS, SEPTIN4, SERP1, SERPINA1, SERPINA10, SERPINA11, SERPINA12, SERPINA3, SERPINA4, SERPINA5,
SERPINA6, SERPINA7, SERPINA9, SERPINB1, SERPINB10, SERPINB11, SERPINB12, SERPINB13, SERPINB2, SERPINB3, SERPINB4, SERPINB5, SERPINB6, SERPINB7, SERPINB8, SERPINB9, SERPINC1, SERPIND1, SERPINE1, SERPINE2, SERPINE3, SERPINF1, SERPINF2, SERPING1, SERPINH1,
SERPINI1, SERPINI2, SERTAD1, SESN2, SET, SF3B3, SFN, SFRP1, SFRP2, SFRP5, SFTPD, SH3BP5, SH3D19, SH3RF1, SHC1, SHC2, SHH, SIAH2, SIGIRR, SIN3A, SIRT1, SIRT2, SKI, SKIC8, SKP1,
SLC11A1, SLC27A1, SLC51B, SLIT2, SLPI, SMAD3, SMAD4, SMAD6, SMAD7, SMC5, SMG8, SMPD1, SMURF1, SMYD3, SNAI2, SNCA, SNF8, SNTA1, SNW1, SNX1, SNX12, SNX25, SNX3, SNX33, SNX6,
SNX9, SOAT1, SOCS1, SOCS2, SOCS3, SOCS4, SOCS5, SOCS6, SOCS7, SOD1, SORL1, SOX17, SOX2, SOX4, SOX7, SOX9, SPAG9, SPDYA, SPHK1, SPI1, SPINK1, SPINK13, SPINK14, SPINK2, SPINK4,
SPINK5, SPINK6, SPINK7, SPINK8, SPINK9, SPINT1, SPINT2, SPINT3, SPINT4, SPOCK1, SPOCK3, SPOPL, SPP2, SPRED1, SPRED2, SPRED3, SPRTN, SPRY1, SPRY2, SPRY4, SPTBN4, SQSTM1, SRC, SRCIN1, SREBF1,
SRP9, SRPRA, SRPRB, SRSF1, SSH1, SSPOP, SSR1, ST13, STAT5A, STAT5B, STIL, STK11, STK3, STK38, STK4, STRA13, STRADA, STRADB, STRAP, STUB1, STX5, SUFU, SUMO1, SUMO2, SUMO3,
SUPT6H, SUSD4, SVBP, SVIP, SYK, SYMPK, SYNCRIP, SYVN1, TAB1, TAB2, TAB3, TACO1, TADA3, TAF1, TAF7, TAF9, TAOK1, TAOK2, TAOK3, TARBP2, TARDBP, TATDN2, TBC1D10A, TBC1D7, TBK1,
TBX1, TCF7L2, TEK, TENM1, TERF2IP, TESC, TEX14, TFAP2B, TFAP4, TFPI, TFPI2, TGFA, TGFB1, TGFB2, TGFB3, TGFBR1, TGFBR2, THBS1, THBS4, THPO, THY1, TIA1, TICAM1, TIMP1, TIMP2,
TIMP3, TIMP4, TINF2, TIPARP, TIRAP, TLK2, TLN1, TLR1, TLR2, TLR3, TLR4, TLR6, TLR7, TLR8, TLR9, TMED10, TMEM102, TMEM59, TMF1, TNF, TNFAIP3, TNFAIP8, TNFRSF10A, TNFRSF10B, TNFRSF11A,
TNFRSF13C, TNFRSF14, TNFRSF1A, TNFRSF1B, TNFRSF4, TNFRSF8, TNFSF10, TNFSF11, TNFSF14, TNFSF15, TNIK, TNK2, TNRC6A, TNRC6B, TNRC6C, TNXB, TOB1, TOLLIP, TOM1L1, TOPORS, TP53, TP63, TP73, TPD52L1, TPP1,
TPR, TPX2, TRADD, TRAF2, TRAF3, TRAF4, TRAF6, TRAF7, TRAP1, TREM2, TRIAP1, TRIB1, TRIB2, TRIB3, TRIM21, TRIM27, TRIM32, TRIM39, TRIM40, TRIM67, TRIM71, TRIP12, TRMT6, TRNAU1AP, TRPS1,
TRPT1, TSC1, TSC2, TSG101, TSPYL2, TSPYL5, TTK, TTN, TWF1, TWIST1, TXN, UACA, UBA52, UBASH3B, UBB, UBC, UBE2B, UBE2C, UBE2D1, UBE2E1, UBE2K, UBE2L3, UBE2N, UBE2S, UBE2V2,
UBE3A, UBQLN1, UBQLN4, UBR5, UBXN1, UBXN2A, UCHL1, UCHL5, UCN, UFL1, UHMK1, UHRF1, UMODL1, UNC119, UPF1, UPF3A, UPF3B, UQCC1, UQCC2, USP1, USP10, USP11, USP13, USP14, USP15,
USP16, USP17L10, USP17L11, USP17L12, USP17L13, USP17L17, USP17L18, USP17L19, USP17L2, USP17L20, USP17L21, USP17L22, USP17L5, USP18, USP19, USP2, USP20, USP21, USP22, USP24, USP25, USP26, USP28, USP29, USP3,
USP30, USP31, USP32, USP33, USP34, USP35, USP36, USP37, USP38, USP4, USP40, USP42, USP43, USP44, USP45, USP47, USP48, USP49, USP5, USP51, USP6, USP7, USP8, USP9X, USP9Y,
VANGL2, VAPB, VARS1, VARS2, VCP, VEGFA, VEGFC, VIL1, VIP, VLDLR, VPS28, VTN, WAC, WBP2, WDR48, WEE2, WFDC1, WFDC10A, WFDC10B, WFDC12, WFDC13, WFDC2, WFDC3, WFDC5, WFDC8,
WFIKKN1, WFIKKN2, WFS1, WIPI1, WNK1, WNK3, WNT1, WNT10B, WNT11, WNT3A, WNT5A, WNT7B, WNT9A, WNT9B, WWTR1, XBP1, XDH, XIAP, XPO1, YBX2, YBX3, YIF1A, YWHAB, YWHAE, YWHAG,
ZBED3, ZBTB17, ZEB2, ZER1, ZFAND2A, ZFP36, ZFP36L1, ZFP91, ZFPM1, ZFYVE28, ZGPAT, ZNF207, ZNF287, ZNF335, ZNF385A, ZNF540, ZNF675, ZNHIT1, ZP3, ZP4

Link: http://amigo.geneontology.org/amigo/term/GO:0051246
